Organism: Homo sapiens
Source: HGNC gene groups

Members (5):
ATP13A5, ATP13A2, ATP13A4, ATP13A3, ATP13A1

Gene group: ATPase orphan transporters (ATP13)
Identifier: HGNC group 1213
Parent terms: subgroup of P-type ATPases
